O-acyl-L-carnitine transmembrane transporter activity
Macaca mulatta, Gene Ontology annotations

Enables the transfer of O-acyl-L-carnitine from one side of a membrane to the other. O-acyl-L-carnitine is the condensation product of a carboxylic acid and carnitine and is the transport form for a fatty acid crossing the mitochondrial membrane.

Identifier: GO:0015227
Parent terms: is a quaternary ammonium group transmembrane transporter activity
Aspect: molecular function
Evidence codes: IBA biological aspect of ancestor; IEA electronic annotation

Genes annotated directly (2):
- SLC25A20 (solute carrier family 25 member 20): enables, IBA
- SLC25A29 (solute carrier family 25 member 29): enables, IEA
